Organism: Homo sapiens
Source: miEAA, miRWalk GO mature

microRNAs (11):
- hsa-mir-31
- hsa-miR-210-3p
- hsa-miR-375-3p
- hsa-miR-193b-3p
- hsa-miR-16-5p
- hsa-miR-101-3p
- hsa-miR-128-3p
- hsa-miR-215-5p
- hsa-miR-100-5p
- hsa-miR-18a-5p
- hsa-miR-192-5p

microRNA set: GO0031023 microtubule organizing center organization
